microRNA set: WAC
Species: Homo sapiens
Database: miEAA, NPInter precursor

microRNAs (3):
hsa-mir-137, hsa-mir-6807, hsa-mir-6838
